Organism: Saccharomyces cerevisiae S288C
Source: Gene Ontology annotations
Aspect: biological process
Evidence codes: IBA biological aspect of ancestor; IEA electronic annotation; IMP mutant phenotype

Genes annotated directly (7):
- BXI1 (Bxi1p): involved in, IMP PMID:21673967
- CSG2 (mannosylinositol phosphorylceramide synthase regulatory subunit): involved in, IEA
- DPL1 (sphinganine-1-phosphate aldolase DPL1): involved in, IMP PMID:11278643
- LCB3 (sphinganine kinase LCB3): involved in, IMP PMID:11278643
- LCB4 (sphinganine kinase LCB4): involved in, IMP PMID:11278643; IEA
- LCB5 (sphinganine kinase LCB5): involved in, IMP PMID:11278643; IEA
- RCN1 (Rcn1p): involved in, IMP PMID:17954914; IEA; IBA

Further genes annotated to more specific terms (4):
CMP2, YCX1, CNB1, CNA1

GO term: calcium-mediated signaling
Any intracellular signal transduction in which the signal is passed on within the cell via calcium ions.
Identifier: GO:0019722
Synonyms: calcium ion signaling; calcium signaling; calcium signalling; calcium-mediated signalling
Parent terms: is a intracellular signaling cassette
Child terms with annotated genes: calcineurin-mediated signaling (4)
